Organism: Aspergillus nidulans FGSC A4
Source: Gene Ontology annotations
Aspect: biological process
Evidence codes: IBA biological aspect of ancestor; IEA electronic annotation

Genes annotated directly (1):
- ANIA_06655 (protein gudC): involved in, IBA

Genes annotated directly: involved in, IEA (7):
ANIA_11194, tdiB, nptA, asqH2, xptB, xptA, ANIA_10289

Further genes annotated to more specific terms (10):
tdiD, tdiC, tdiE, ANIA_09007, tdiA, ANIA_07066, easC, ANIA_07881, ANIA_00606, ANIA_08338

GO term: alkaloid metabolic process
The chemical reactions and pathways involving alkaloids, nitrogen containing natural products which are not otherwise classified as peptides, nonprotein amino acids, amines, cyanogenic glycosides, glucosinolates, cofactors, phytohormones or primary metabolites (such as purine or pyrimidine bases).
Identifier: GO:0009820
Synonyms: alkaloid metabolism
Parent terms: is a metabolic process
Child terms with annotated genes: alkaloid biosynthetic process (17); indole alkaloid metabolic process (6)
